DrugBank Drug Targets
Organism: Homo sapiens
Source: Harmonizome
Sets of proteins targeted by drugs by manual literature curation

ADRB1 (Practolol)
CA6 (Mafenide)
AMY2B (Maltose)
CA2 (Dansylamide)
HAO1, SLC16A3 (3-Phenylpyruvic Acid)
HSD11B1 (INCB13739)
CTSK (N-(2-AMINOETHYL)-N~2~-{(1S)-1-[4'-(AMINOSULFONYL)BIPHENYL-4-YL]-2,2,2-TRIFLUOROETHYL}-L-LEUCINAMIDE)
DAO (Imino-Tryptophan)
CA2, MIF (6-HYDROXY-1,3-BENZOTHIAZOLE-2-SULFONAMIDE)
AOX1, CYP1A2, CYP3A4, XDH (Pyrazinamide)
F2 (3-cyclohexyl-D-alanyl-N-(3-chlorobenzyl)-L-prolinamide)
PTPN11 (Dodecane-Trimethylamine)
GLP1R (GSK716155)
CTSF (WRR-112)
DHODH (Atovaquone)
OPRK1 (ADL 10-0101)
COPG1, NOS3, TLR2, XRCC4 (S-(Dimethylarsenic)Cysteine)
PLA2G1B, PLA2G2A, PLA2G2E (N-Tridecanoic Acid)
PDE4D (OPC-6535)
LTF (Nitrilotriacetic Acid; A NTA that has formula C6H9NO6. (Chemical Entities of Biological Interest Ontology, CHEBI_44557))
HTR2A (Amperozide)
MPL, SLCO1B1, UGT1A1, UGT1A3 (Eltrombopag)
RHO (Heptane-1,2,3-Triol; A triol comprising heptane substituted with hydroxy groups at C-1, -2 and -3. (Chemical Entities of Biological Interest Ontology, CHEBI_67095))
FBP1 (2,5-Anhydroglucitol-1,6-Biphosphate)
UGT3A1 (Kaempherol)
MIF (3-FLUORO-4-HYDROXYBENZALDEHYDE O-(CYCLOHEXYLCARBONYL)OXIME)
PRSS3 (4-(1,3,2-Dioxaborolan-2-Yloxy)Butan-1-Aminium)
ACHE (TACRINE(8)-4-AMINOQUINOLINE)
CACNA1I, CYP2C8, CYP2C9, CYP2E1 (Paramethadione)
SLC6A1, SLC6A11, SLC6A12, SLC6A13 (Guvacine; A citraconoyl group that has formula C6H9NO2. (Chemical Entities of Biological Interest Ontology, CHEBI_5576))
